Set: Valproic Acid
Species: Homo sapiens
Database: Enrichr library MAGMA Drugs and Diseases
Set type: genes mapped to variants associated with a trait
Resource: https://github.com/nybell/drugsets/tree/main/DATA/GENESETS

Genes (21):
ABAT, ACADSB, ALDH5A1, HDAC1, HDAC2, HDAC9, OGDH, SCN10A, SCN11A, SCN1A, SCN1B, SCN2A, SCN2B, SCN3A, SCN3B, SCN4A, SCN4B, SCN5A, SCN7A, SCN8A, SCN9A
